Organism: Homo sapiens
Source: ChEA3 tissue library, skin
Content: genes co-expressed with the factor in samples of this tissue

Co-expressed genes (300):
RP11-578F21.4, NDP, MC2R, STUM, HLA-V, GNLY, MROH7, SRRM4, TRBV2, PKNOX2, ADAP1, PDE10A, POU2AF1, ZNF585B, RP11-483E23.2, DISP2, RP11-814E24.1, DMRTC1, FAM9A, KIR2DS3, PLCXD3, KCNJ6, AGO2, HMGB1P17, LST1,
TRBV14, MECOM, IL17REL, BLK, SBK1, GSG1L, NRN1, AC019206.1, CCL17, FAM169BP, BORCS8, AC079753.4, DBH, TNR, GABRA2, ARL10, TRGV4, TARM1, MEIS2, BTBD19, CD300E, CLEC4G, HLA-F, FUT7, GRM2,
TRBJ1-1, CSMD1, SCN2B, PCSK5, RASAL3, SLC4A5, TNFRSF4, ADGRF2P, TMCO5B, ANKRD30BL, TCF21, AC079248.1, SPOCK2, HK3, IGSF9, C20orf204, TNFRSF18, IL9R, SHANK1, SARDH, SEPTIN7P2, RP11-692E14.1, TTLL5, ALOX15, KDELR1,
NUPR1, RP11-844G16.1, KSR2, MUC6, RBM47, GOLGA2P9, PPIAL4G, FCGR2C, TRAV35, GAD2, GOLGA6L2, TRBV1, FNIP2, S1PR4, ADGRG5, DLGAP3, TSPAN32, SIRPG, TRAV6, KCNK6, SHISAL2A, ONECUT1, PLCB2, SLC12A5, FMNL1,
PLEKHA6, LSAMP, EYA3, FCN1, ALOX5, TMC8, CCDC13, POU5F1P3, UBASH3A, MYLK3, MYO7A, CABP1, RP11-472E5.3, CSTPP1, RNF166, PRR21, PSTPIP1, PIK3R5, MYO1G, MUC3A, NLRC5, PGGHG, UNC13D, RNFT2, IL4I1,
SOCS1, OR2W1, SPMAP2, TTC7B, KRT26, ITGAM, SLC17A7, TBC1D10C, SAMHD1, SH2D2A, NLRC3, JAK3, CCDC88B, C11orf21, ATXN3, ITGB2, TMC6, CYTH4, ARHGAP45, ARHGEF1, KIR3DL2, HSPA7, TRBJ1-4, RP11-746M1.8, PIPSL,
KRTAP21-4P, NTNG2, ARHGAP4, RP11-536C10.3, AKNA, MIPEPP2, ACAP1, CD99P1, IL2RG, TCIRG1, ZNF831, DMRTC1B, TYMP, CAPN15, FLRT2, PTPN7, AC115115.4, FGD3, PDX1, RPH3A, RP11-351O1.3, SPN, CCR4, SCART1, TNFRSF1B,
ARHGAP9, PDP2, CYBC1, SCLY, IL13, CTLA4, ITGAX, MYO1F, SLCO2B1, C9orf152, CORO1A, TRAV8-4, SIGLEC1, LILRB2, GAK, IFT81, ZC3H12D, TRIM15, LTBP3, NRROS, STAB1, TEDC1, PDE3B, AOAH, CD163,
LAT, RP11-188C12.2, RP11-361M4.1, PSD4, MLLT6, SLC25A1P1, MYO15B, ZAP70, FGD2, AC156455.2, CORO7, C1QTNF1, TRAJ24, ZNF19, SIRAL2, SLAMF1, TIGIT, ARHGAP30, AP2A2, RP11-274B21.12, P2RY8, PIK3R6, CCDC88C, SLC12A9, GRK2,
BIRC3, TRAV12-3, ZNRF1, LDLRAD4, RIN3, ADCY7, NPIPB4, WAS, MYT1, KMT2D, GMIP, DOCK8, CARMIL2, AC009299.4, FAM157A, EHBP1L1, TRBV13, CIITA, TRBJ1-2, ITGAL, CHFR, CDK12, RTKN2, TRPM2, SNX20,
GPC2, AL023806.1, SKAP1, ITK, SBNO2, SMAP2, NCKAP1L, TRAF1, TRAJ22, IL21R, EHMT1, PLEKHM1P1, ADGRF1, WDFY4, OR51R1P, HHLA1, PRSS53, FAM78A, NPHP4, ITGB7, LILRB5, PDCD1, CD4, IKZF3, PRKCB,
SEMA4D, TRGV3, PPP1R16B, TRGV6, TRAF3IP3, LILRB4, RASSF4, HLA-DQA2, TRAJ28, MAB21L3, STK33, GOT2P1, SPI1, NADSYN1, E2F3P1, MANSC4, BIN2, SFMBT2, NLRP1, SMG1P7, IL2RB, GOLGA6L6, SYNE3, TRAJ13, ATP2A3

Transcription factor: HOXB13 (homeobox B13)
